# layer 1 of OCx

Organism: Mus musculus
Source: Enrichr library Allen Brain Atlas
Set type: genes expressed above or below the brain average in a brain structure
Resource: http://www.brain-map.org/

Up-regulated or higher (301):
Tdg, Lrrk1, Tmbim4, Neil3, Atoh8, Tmem45a, Cd7, Acer3, Gpr18, Egr3, Ccn1, Gins2, Ston2, Cbr3, Dydc1, Cox18, Spata2, Zdhhc16, Galnt7, Birc7, Nudt6, Trim28, Asf1a, LOC100129924, Rfesd,
Wdfy4, Fgf5, Plekho2, Mat2b, Spint1, Nr4a1, Zc3h10, CLEC18B, Mad2l2, Nlrp2, Stx3, Tnnc1, Snap29, Arhgap32, Mageh1, Zfp667, Cldn23, Gipc2, Prnd, Cdca3, Clock, Cyb5d1, Abcb6, Pcsk1, C11ORF54,
Wdr83, Lamc2, Slc10a1, CYP4F2, Tiparp, Ccbe1, Toe1, Dnase1l1, Tnrc18, Gsc2, Adrb1, Samd11, Arpp19, Nmi, Rnf169, Gnat2, Gca, Dctn6, Edem2, Cela2a, Adgrd1, Ccn3, Pak6, Or56a4, Dact2,
Slc36a2, Fbxl12, Hrh2, Smpdl3b, Zscan5b, ZNF334, Kif2c, Parp2, Zbtb16, Prex1, Frmd6, Naif1, Hnf1a, Nemp1, KIAA1462, Gpam, Or1d2, Igsf9, Smarca4, Acap1, Ptgs2, Herc6, Nectin3, C17ORF53, Procr,
Sesn2, Tgfbr1, Fibin, Dusp14, Dek, Las1l, Dhh, Tmem217, Mei4, Lmtk2, Tmem45b, Gpr33, Syt16, Cdh12, Cyp39a1, Glcci1, LOC102723903, Hdac7, CXORF56, Ier5, Pah, Edn2, Rptn, Zfp503, Cacng3,
Usp43, Dusp6, Mrgprx3-ps, Cyp26b1, Otub2, Mrpl55, Cplx3, Il1r2, Esyt3, Stard8, Fam131a, Scamp4, Lmf1, Timm17b, Baz1a, Angpt4, Lin7a, Mef2c, Slc23a1, Minpp1, Vip, Icam2, Ube2t, Ddx19a, Gsto2,
Ubtd2, Slc4a11, Ppp1r14d, Lrrtm4, Klf15, Ca5a, Pck1, Wnt10a, Adpgk, Sim1, Ing2, Ttc13, Gnb1l, Egln1, Pcdhgc5, Pdk1, Lingo2, Pknox2, Hoxc12, Slc9a9, Dtl, Mtbp, Prag1, KIAA1107, Slc39a8,
HIST2H2BF, Nop2, Mpz, Haus7, Jsrp1, C2ORF49, Fosb, Igfn1, Lipg, Il20ra, Ang, Rgmb, Tnfrsf11a, Hemk1, Dtwd1, Mertk, C17ORF50, Tmem17, C10ORF32, Hoxa6, Asgr2, Pdzrn3, Camp, Cd3g, Mcat,
Pla2g2e, Ca5b, Exosc10, Popdc2, Pigh, Fxyd4, Lims2, C2ORF70, Tg, Egr2, Ndufaf3, Cnksr2, Cd300e, Fancb, ZNF627, Unc13c, Pla2g4b, L3mbtl4, Sp6, Taf12, Alas2, Nherf4, Mst1r, Satb2, Calhm6,
Cebpe, Sox18, Ovch2, Agmat, Hoxd12, Slc16a2, Dusp18, Pcdh9, C17ORF96, Sil1, Rnf213, Heatr5a, Rhoc, Epha4, Pde8b, Nmd3, Irs2, Casp8, Nme6, Rnaseh1, Xrcc4, Slc27a5, Elovl2, Zdhhc8, Pigw,
Fadd, Enc1, Fancc, Oplah, Lipc, Noc4l, Tnfrsf13b, Npnt, Pycr2, Ghrl, Ttc38, Glmn, Kif27, C2cd4a, Poli, Rnf144a, Pim3, Gck, Nckap1l, Ppat, Bet1l, ZNF175, Hdx, Blvrb, Tec, Nr4a3,
Tbc1d30, Mapk4, Fgf6, A2ml1, Ltk, Tab3, Trib1, Hpgds, Ablim3, HIST2H3A, Ikzf2, Bcor, Tes, ZNF282, Cck, Plekha4, Gipc1, Nlk, Alkbh7, Igfbp6, Tmem198, Or1b1, Slc9a5, Pak5, Pigc

Down-regulated or lower (300):
Osbpl9 Hes6 P4ha2 Napb Sars1 Glo1 Rpl18a Cd81 Spock2 Map2k6 Pacc1 Tcta S100b Tars2 Dennd1b Pik3c2b Ech1 Srgap2 Ppp2r1a Bsg Bex3 Mrps15 Slc25a5 Rusc1 Plekhh1
Stac2 Top1mt E2f1 Ndufb8 Ran Slc25a17 Gpi1 Fam120b Clcn6 Ghitm Tgds St7 Utp6 Myh4 CTSV Ndn Ndufa6 Prepl Gpr37l1 Arhgap36 Ache Mpnd Kctd9 Cpsf3 Pcyt2
Snapc4 Haghl Ngdn Col11a1 Pex6 Gsn S100pbp Tradd Ndufv2 Noc3l Rps28 Wscd1 Gtf2i Cd99l2 Kidins220 Ptgr2 Tspan7 Ncam1 Gabarap Alg2 Fnbp1 Mrps22 Slc8a3 Sema5a Psat1
Cd248 Atp1a2 Ugp2 Serinc5 Trabd Abca2 Fbxo44 Qki Tbc1d9b Mbp Mobp Tppp3 Med28 Ndufv3 Tmem63a Pfdn2 Rfk Tom1l2 Pnpo Rpl24 Dyrk1a Sms Metap1d C20ORF27 Vcp
Arrb1 Eif3a Nsfl1c Cldn11 Apoe Slc6a9 Gjb1 Tubb2a Sar1b Dnajc15 Tex2 Atp5pb Anapc2 Eef2 Slc38a10 Uqcrc2 Dlk1 MZT2A Mtss2 Rcan2 Rnf13 Gpr37 Bcan Slc5a3 Lig1
Slc1a1 Cyp51 Ndufb10 Ranbp10 Tspan2 Pip4p1 Brms1l Rpl4 Aldoc Cox4i1 Tspyl4 Caprin1 Rassf2 Anln Ntf5 Pafah1b1 Ephb1 Etnk1 Ndufb7 Mmachc Jun Pnpla2 Ndufs3 Fdps Rbm34
Ca2 Peg3 Nap1l2 Chrnb2 Pcmtd1 Ctsd Caskin2 Hspa4l Scand1 Rps6 Cdk18 Slc33a1 Gjc3 Nsg1 Hsdl1 Sema6a Lpin1 Mrps5 Cryab Sez6l2 Ubr4 C14ORF37 Ube3a Nrsn2 Begain
Cab39l Nfasc Traf5 Sat1 Frmd4a Slc25a10 Arl2 Sanbr Anks4b Mog Rit1 Kars1 Tspan9 Ints1 Gpr137 Paip2 Tmem184b Espl1 Itpk1 Cntn2 Plp1 Slc38a1 Tubb4a mt-Nd3 Gprc5b
Puf60 Inpp5f Brd8 Trpc4ap Atp1a4 Ndrg2 Gnl3l Cdh5 Cmtm5 Naca Pdxk Mvk KIAA0100 Daam2 Cops8 Krt26 Qdpr Scarb2 Gtf3c6 Atp2a2 Tmpo Tnfrsf21 Ecsit Aspa Capza1
Grip2 Pcdh17 Higd1b Cntfr Drap1 Npc1 Pink1 Alms1 Dgcr2 Fis1 Mylk Lrsam1 Npr2 Comtd1 Rcn2 Fah Rhobtb3 SERPINB1 Fkbp10 Tmem94 Tkt Rtkn Sf3a1 Gabarapl1 Ldhd
Cacna2d2 Crat Nicn1 Ccdc6 Tatdn2 Gpr68 Tmem35a Sema6d Olig1 Ppp2r5b Usp54 Ube2c Lyrm4 Pofut2 Col16a1 Rbm4 Eif4g2 Daam1 Iscu Tmlhe Dennd5a Chga Slco3a1 Bckdhb Dpp6
Rhog Limk2 Ppcdc Tmem186 Slc38a2 Sbsn Zfp276 Idnk Pacs2 Disp2 Fa2h Acsl6 Lnpep St8sia1 Pnpla6 Septin4 Zbtb20 Septin3 Mad1l1 Atp13a5 Umps Stoml2 Hdac3 Slc30a9 Iqsec3
